Organism: Homo sapiens
Source: Alliance of Genome Resources disease annotations
Further genes annotated only to more specific terms: 1111
Evidence codes: IAGP association of genotype and phenotype; IEA electronic annotation

Associated genes (7):
- BCL11A (BCL11 transcription factor A): implicated via orthology, IEA based on Cph (Dme)
- DRD4 (dopamine receptor D4): implicated, IAGP PMID:17572775
- FOXP1 (forkhead box P1): implicated via orthology, IEA based on FoxP (Dme)
- FOXP3 (forkhead box P3): implicated via orthology, IEA based on FoxP (Dme)
- FOXP2 (forkhead box P2): implicated via orthology, IEA based on FoxP (Dme)
- BCL11B (BCL11 transcription factor B): implicated via orthology, IEA based on Cph (Dme)
- FOXP4 (forkhead box P4): implicated via orthology, IEA based on FoxP (Dme)

Disease: specific developmental disorder
A developmental disorder of mental health that categorizes specific learning disabilities and developmental disorders affecting coordination.
Identifier: DOID:0060038
Parent terms: is a developmental disorder of mental health
Child terms with annotated genes: fetal alcohol spectrum disorder (52); intellectual disability (971); communication disorder (86); stereotypic movement disorder (1); tic disorder (9); learning disability (16); Attention Deficit and Disruptive Behavior Disorders (67)
